16024939-Table1
Homo sapiens, Enrichr library GeneSigDB

Study: PMID:16024939
Set type: gene signatures transcribed from tables of published papers
Resource: https://pubmed.ncbi.nlm.nih.gov/22110038/

Genes (69):
- AC008268.3
- ADGRE2 (adhesion G protein-coupled receptor E2)
- AL162458.1
- AMIGO2 (adhesion molecule with Ig like domain 2)
- ANGPTL4 (angiopoietin like 4)
- ATP1B4 (ATPase Na+/K+ transporting family member beta 4)
- B3GAT3 (beta-1,3-glucuronyltransferase 3)
- CD70 (CD70 molecule)
- CDCP1 (CUB domain containing protein 1)
- CLDN1 (claudin 1)
- COL7A1 (collagen type VII alpha 1 chain)
- CTD-2034L19.1
- CUL2 (cullin 2)
- CXCL1 (C-X-C motif chemokine ligand 1)
- CXCL2 (C-X-C motif chemokine ligand 2)
- CXCL8 (C-X-C motif chemokine ligand 8)
- CYP1B1 (cytochrome P450 family 1 subfamily B member 1)
- DDA1 (DET1 and DDB1 associated 1)
- DLEU2L (deleted in lymphocytic leukemia 2 like)
- EREG (epiregulin)
- F3 (coagulation factor III, tissue factor)
- FAM153B (family with sequence similarity 153 member B)
- FAS (Fas cell surface death receptor)
- FOS (Fos proto-oncogene, AP-1 transcription factor subunit)
- GBP1 (guanylate binding protein 1)
- GDF15 (growth differentiation factor 15)
- GLIPR1 (GLI pathogenesis related 1)
- HMGA2 (high mobility group AT-hook 2)
- HMGCS1 (3-hydroxy-3-methylglutaryl-CoA synthase 1)
- HMOX1 (heme oxygenase 1)
- IL6 (interleukin 6)
- ITGA5 (integrin subunit alpha 5)
- ITGB5 (integrin subunit beta 5)
- ITGB6 (integrin subunit beta 6)
- JAG1 (jagged canonical Notch ligand 1)
- KLF4 (KLF transcription factor 4)
- KRT6A (keratin 6A)
- LIPG (lipase G, endothelial type)
- MAP3K14 (mitogen-activated protein kinase kinase kinase 14)
- MICB (MHC class I polypeptide-related sequence B)
- MSMO1 (methylsterol monooxygenase 1)
- MZF1 (myeloid zinc finger 1)
- NFKB2 (nuclear factor kappa B subunit 2)
- NQO1 (NAD(P)H quinone dehydrogenase 1)
- NUP58 (nucleoporin 58)
- PCDH7 (protocadherin 7)
- PI3 (peptidase inhibitor 3)
- PMEPA1 (prostate transmembrane protein, androgen induced 1)
- RAB33B (RAB33B, member RAS oncogene family)
- RELB (RELB proto-oncogene, NF-kB subunit)
- RGCC (regulator of cell cycle)
- RGS2 (regulator of G protein signaling 2)
- S100A9 (S100 calcium binding protein A9)
- S100P (S100 calcium binding protein P)
- SERPINE1 (serpin family E member 1)
- SLC4A7 (solute carrier family 4 member 7)
- SNCG (synuclein gamma)
- SPHK1 (sphingosine kinase 1)
- TFPI2 (tissue factor pathway inhibitor 2)
- TLR2 (toll like receptor 2)
- RP4-622L5.2
- TMEM267 (transmembrane protein 267)
- TMT1A (thiol methyltransferase 1A)
- TNFAIP3 (TNF alpha induced protein 3)
- TNFRSF6B (TNF receptor superfamily member 6b)
- TYMP (thymidine phosphorylase)
- UPF1 (UPF1 RNA helicase and ATPase)
- VEGFA (vascular endothelial growth factor A)
- ZNF236 (zinc finger protein 236)
